epidermal growth factor binding (GO:0048408)
Homo sapiens, miEAA, GO Annotations indirect mature

microRNAs (45):
hsa-let-7a-5p, hsa-let-7b-5p, hsa-miR-1-3p, hsa-miR-1-5p, hsa-miR-122-5p, hsa-miR-125a-5p, hsa-miR-125b-5p, hsa-miR-128-3p, hsa-miR-132-3p, hsa-miR-133a-3p, hsa-miR-133a-5p, hsa-miR-133b, hsa-miR-135a-5p, hsa-miR-137-3p, hsa-miR-145-5p, hsa-miR-146a-5p, hsa-miR-146b-5p, hsa-miR-155-5p, hsa-miR-16-5p, hsa-miR-181b-5p, hsa-miR-181d-5p, hsa-miR-200a-3p, hsa-miR-21-5p, hsa-miR-218-5p, hsa-miR-219a-5p,
hsa-miR-26b-5p, hsa-miR-27a-3p, hsa-miR-27a-5p, hsa-miR-27b-3p, hsa-miR-2861, hsa-miR-301b-3p, hsa-miR-302b-3p, hsa-miR-30a-5p, hsa-miR-324-5p, hsa-miR-335-5p, hsa-miR-3622b-5p, hsa-miR-491-5p, hsa-miR-520b-3p, hsa-miR-520e-3p, hsa-miR-542-5p, hsa-miR-574-3p, hsa-miR-615-3p, hsa-miR-7-1-3p, hsa-miR-7-5p, hsa-miR-875-5p
